# glycerophosphocholine cholinephosphodiesterase activity

Organism: Canis lupus familiaris
Source: Gene Ontology annotations
Aspect: molecular function
Evidence codes: IBA biological aspect of ancestor; IEA electronic annotation

Catalysis of the reaction: sn-glycero-3-phosphocholine + H2O = choline phosphate + glycerol + H+.

Genes annotated directly (1):
- ENPP6 (ectonucleotide pyrophosphatase/phosphodiesterase 6): enables, IEA; IBA

Identifier: GO:0047390
Parent terms: is a phosphoric diester hydrolase activity
